negative regulation of protein localization to ciliary membrane (GO:1903568)
Mus musculus, miEAA, GO Annotations indirect mature

microRNAs (2):
- mmu-miR-208a-5p
- mmu-miR-693-3p
